microRNA set: L-alanine transport (GO:0015808)
Species: Homo sapiens
Database: miEAA, GO Annotations indirect mature

microRNAs (138):
hsa-miR-4259, hsa-miR-4495, hsa-miR-4801, hsa-miR-4731-3p, hsa-miR-6851-5p, hsa-miR-21-5p, hsa-miR-216a-3p, hsa-miR-4776-5p, hsa-miR-31-5p, hsa-miR-7847-3p, hsa-miR-4478, hsa-miR-4684-5p, hsa-miR-1226-3p, hsa-miR-5704, hsa-miR-940, hsa-miR-183-3p, hsa-miR-1295b-3p, hsa-miR-1227-3p, hsa-miR-571, hsa-miR-4800-5p, hsa-miR-3147, hsa-miR-4282, hsa-miR-7974, hsa-miR-421, hsa-miR-26a-5p,
hsa-miR-606, hsa-miR-381-5p, hsa-miR-455-3p, hsa-miR-3138, hsa-miR-487b-5p, hsa-miR-150-3p, hsa-miR-587, hsa-miR-22-3p, hsa-miR-4802-3p, hsa-miR-6086, hsa-miR-6872-3p, hsa-miR-4649-5p, hsa-miR-6729-5p, hsa-miR-6825-5p, hsa-miR-4719, hsa-miR-665, hsa-miR-6884-5p, hsa-miR-3613-3p, hsa-miR-300, hsa-miR-7158-3p, hsa-miR-6808-5p, hsa-miR-4537, hsa-miR-1827, hsa-miR-487a-5p, hsa-miR-767-5p,
hsa-miR-4530, hsa-miR-28-3p, hsa-miR-500a-5p, hsa-miR-485-5p, hsa-miR-4452, hsa-miR-1228-5p, hsa-miR-219a-1-3p, hsa-miR-922, hsa-miR-4768-3p, hsa-miR-615-3p, hsa-miR-3944-5p, hsa-miR-143-5p, hsa-miR-6134, hsa-miR-362-3p, hsa-miR-6893-5p, hsa-miR-6771-3p, hsa-miR-4733-5p, hsa-miR-30c-5p, hsa-miR-6767-3p, hsa-miR-4722-5p, hsa-miR-26b-5p, hsa-miR-377-5p, hsa-miR-448, hsa-miR-8485, hsa-miR-942-3p,
hsa-miR-3171, hsa-miR-203b-3p, hsa-miR-329-3p, hsa-miR-92b-3p, hsa-miR-3681-3p, hsa-miR-340-3p, hsa-miR-30d-5p, hsa-miR-128-3p, hsa-miR-1-3p, hsa-miR-1245b-3p, hsa-miR-16-5p, hsa-miR-5683, hsa-miR-513a-5p, hsa-miR-3929, hsa-miR-192-5p, hsa-miR-6507-5p, hsa-miR-6840-3p, hsa-miR-3689d, hsa-miR-27a-3p, hsa-miR-6827-3p, hsa-miR-7160-5p, hsa-miR-548p, hsa-let-7b-5p, hsa-miR-27b-3p, hsa-miR-3670,
hsa-miR-563, hsa-miR-4717-5p, hsa-miR-380-5p, hsa-miR-550b-2-5p, hsa-miR-381-3p, hsa-miR-15a-3p, hsa-miR-4999-3p, hsa-miR-124-3p, hsa-miR-18a-5p, hsa-miR-4649-3p, hsa-miR-30b-5p, hsa-miR-4789-5p, hsa-miR-5186, hsa-miR-3941, hsa-miR-3976, hsa-miR-140-3p, hsa-miR-3619-3p, hsa-miR-548c-3p, hsa-miR-1284, hsa-miR-335-5p, hsa-miR-484, hsa-miR-634, hsa-miR-4643, hsa-miR-501-5p, hsa-miR-4756-3p,
hsa-miR-30a-5p, hsa-miR-6499-3p, hsa-miR-3671, hsa-miR-6746-5p, hsa-miR-30e-5p, hsa-miR-603, hsa-miR-6771-5p, hsa-miR-215-5p, hsa-miR-7114-5p, hsa-miR-29b-2-5p, hsa-miR-6516-5p, hsa-miR-6880-5p, hsa-miR-4786-5p
